Transcription factor: VEZF1 (vascular endothelial zinc finger 1)
Species: Homo sapiens
Database: ChEA3 tissue library, urinary
Content: genes co-expressed with the factor in samples of this tissue

Co-expressed genes (300):
RNF38 ZMYND11 EPC2 KMT2E TJP1 RFX3 JMJD1C ZEB2 QKI POLR2M TCF12 MTRNR2L10 LRP6 MEF2A FNDC3A ERBIN EMSY MTRNR2L6 ITPR1 SOSTDC1 TAB2 MSL2 FBXO11 RAB14 PICALM
CDK19 FMN1 KIAA0232 VPS54 PPP1R12A HIPK1 TLK1 RSBN1 PTPRD ZBTB14 RNF111 TNRC6C PDS5B SMAD4 GNAQ MBNL2 SGMS1 CD40LG ZFP36L1 PPP2R5E BRD10 HBP1 FEM1C PIK3CA TNRC6A
CDC37L1 EBF1 FLRT2 EFHC2 FCHSD2 ATF2 CCNI ARHGAP5 FAM117B CALM2P2 TRIP12 OR7A17 RP11-402J7.2 ZNF148 SP3 CASD1 RYBP SP4 RAP1AP PCDH17 SIK3 RBMS1 CEP295NL TOPORS ANKRD17
RP11-57K17.1 IRAK1BP1 NACA4P EIF3EP1 RP13-93L13.2 TMEM35A ETV1 BMPR1AP1 RP1-319M7.2 TRIM44 ACTG1P21 HNRNPA1P46 POTEJ RP3-437C15.1 RPL7L1P12 WASF4P USP12 STK24P1 NPM1P49 CPEB4 FAM81A RANP4 RP11-23F23.3 SSX13P UBBP1
R3HDM2P2 PTMAP1 BRAFP1 RP11-154D3.1 SEPTIN7P7 NUCKS1P1 DNAJB1P1 MTRNR2L13 RP11-572M11.2 RPL7P11 UBBP3 RP11-161H23.10 HNRNPA3P15 SMARCA2 RP11-490K7.1 AC013470.6 RPL17P51 RP11-32B5.1 AC005795.1 RP11-386M24.4 HNRNPA1P18 ZNF625 PRR13P4 RP11-329A14.2 RP3-406A7.3
DNAJA1P5 PTP4A1P2 H3-5 RP11-85G20.2 UBBP4 RP11-126D17.1 AC104076.2 ARL2BPP2 POTEKP KAT6A BTBD10P1 RPS4XP3 PLEKHA3P1 MLLT10 DMRTC1B SEPTIN7P8 SDC4P RPS4XP10 RP1-182O16.1 RP11-229A12.2 SNX6P1 RP11-295H24.3 PLA2G7 RPL7P5 KMT5B
RP11-480I12.2 AC005077.7 BRWD1P1 EIF5P1 RP11-147K6.2 RP6-218J18.2 RP11-804H8.5 YWHAQP7 B3GNT2P1 RP11-313E4.1 RP11-129H15.4 RPL34P33 RPL7AP38 HSPA1L H4C12 RP11-430C1.2 ACTG1P17 RPL19P14 UBE2HP1 RPL12P21 NPM1P43 SUCO RPL36AP6 HNRNPA1P43 RP3-432I18.1
AC111200.7 ARL6IP1P1 HMGN2P22 RPL21P13 RPL21P6 CTNNA1P1 ARID4A RPL35P5 RP11-438L7.3 RP11-30M20.1 PTMAP2 RPLP1P11 SPRED1 RP13-75G22.1 PPATP1 DNMT3A OLA1P1 RPL17P20 PDIA3P1 ACTBL2 NUCLEOLINP2 ALDOAP2 RP1-136J15.5 RP1-146I3.1 CTA-714B7.4
RBMXP4 RP11-1217F2.1 PHOX2A BTF3L4P3 RP11-680L20.1 CALM2P3 AC068137.13 CLIC4P1 AC009502.1 RP11-467L13.4 POU3F4 THAP12P9 HNRNPH1P3 EEF1B2P6 MSNP1 RPS7P6 RP3-393P12.1 CLUHP6 RP11-356M20.1 CTC-512J14.7 COX6CP16 RP5-837J1.1 DPH3P1 RP11-538P18.1 RPL30P14
PFN1P11 VTI1BP1 RPS23P7 PTMAP8 AC079150.2 SRPK2P1 RP11-524L6.2 COP1P1 DYNLL1P3 CDV3P1 RP11-241J12.3 RP11-956A19.1 NIPBL RP11-157J24.1 RP11-343B5.1 RP11-369G6.2 ANP32BP3 CTB-85P21.1 RAP1BP1 ELL2P1 RP11-252I13.1 HMGB1P30 RPS15AP9 RIOK3P1 RP11-166J22.1
RP11-759L5.2 RP4-803A2.1 RP11-514O12.4 NXPE4 SERBP1P6 RPS7P11 EIF3LP3 HDC AC108039.1 CHCHD4P4 RP11-676M6.1 RP5-836E8.1 NDUFB5P1 AC017079.3 ZMIZ1 RP11-110J1.2 BMPR2 RPS17P2 HSP90B2P PTGES3P1 RP11-305L7.5 HS6ST1P1 RP11-672L10.5 ANP32BP1 RP11-352B15.5
SUCLA2P3 MAPRE1P1 RPS4XP17 AP000568.2 RP1-28C20.1 HSPA8P14 RP11-536C10.11 MTND5P10 AC099535.4 NPM1P8 AC026271.5 AC114755.4 KRT8P10 AC009413.2 RP11-829H16.2 MTND4P14 AC002056.3 FABP3P2 WAC RP11-641A6.5 ARRDC3 RP4-791C19.1 CHCHD3P3 IMMTP1 RANP3
